Curated Gene Ontology annotations of one organism
Evidence codes: ISS sequence or structural similarity

respiratory chain complex IV assembly (biological process, GO:0008535)
- MT-CO3 (Cytochrome c oxidase subunit 3): involved in, ISS

cytochrome-c oxidase activity (molecular function, GO:0004129)
- MT-CO3: enables, ISS

mitochondrial inner membrane (cellular component, GO:0005743)
- MT-CYB (Cytochrome b): located in, ISS
- MT-CO3: located in, ISS

respiratory chain complex IV (cellular component, GO:0045277)
- MT-CO3: part of, ISS

Organism: Gazella gazella
